GPR98
Homo sapiens, Harmonizome dataset Pathway Commons Protein-Protein Interactions

adhesion G protein-coupled receptor V1. This gene encodes a member of the G-protein coupled receptor superfamily. The encoded protein contains a 7-transmembrane receptor domain, binds calcium and is expressed in the central nervous system. Mutations in this gene are associated with Usher syndrome 2 and familial febrile seizures. Several alternatively spliced transcripts have been described. [provided by RefSeq, Jul 2008] (NCBI Entrez Gene Database, 84059)

Link: http://www.ncbi.nlm.nih.gov/gene/84059
Set type: interacting protein
Association: protein-protein associations from low-throughput or high-throughput protein-protein interaction data
Measurement: association by data aggregation

Genes (117):
- AIMP2 (aminoacyl tRNA synthetase complex interacting multifunctional protein 2)
- APC (APC regulator of Wnt signaling pathway)
- ARHGEF17 (Rho guanine nucleotide exchange factor 17)
- ARHGEF2 (Rho/Rac guanine nucleotide exchange factor 2)
- AXIN1 (axin 1)
- BACH1 (BTB domain and CNC homolog 1)
- BANF1 (barrier to autointegration nuclear assembly factor 1)
- BBS9 (Bardet-Biedl syndrome 9)
- CAMSAP2 (calmodulin regulated spectrin associated protein family member 2)
- CAMSAP3 (calmodulin regulated spectrin associated protein family member 3)
- CCDC77 (coiled-coil domain containing 77)
- CCNT1 (cyclin T1)
- CDC14A (cell division cycle 14A)
- CDC42EP1 (CDC42 effector protein 1)
- CDK17 (cyclin dependent kinase 17)
- CELF1 (CUGBP Elav-like family member 1)
- CELF2 (CUGBP Elav-like family member 2)
- CLASP2 (cytoplasmic linker associated protein 2)
- CROCC (ciliary rootlet coiled-coil, rootletin)
- CSNK1A1 (casein kinase 1 alpha 1)
- CSNK1D (casein kinase 1 delta)
- CSNK1E (casein kinase 1 epsilon)
- CTNNA1 (catenin alpha 1)
- CTNNB1 (catenin beta 1)
- DIAPH3 (diaphanous related formin 3)
- DYNLL2 (dynein light chain LC8-type 2)
- EIF4G2 (eukaryotic translation initiation factor 4 gamma 2)
- ELAVL1 (ELAV like RNA binding protein 1)
- ENKD1 (enkurin domain containing 1)
- ERI2 (ERI1 exoribonuclease family member 2)
- FAM110B (family with sequence similarity 110 member B)
- FLII (FLII actin remodeling protein)
- FRG1 (FSHD region gene 1)
- FYTTD1 (forty-two-three domain containing 1)
- GIPC1 (GIPC PDZ domain containing family member 1)
- GRIA4 (glutamate ionotropic receptor AMPA type subunit 4)
- GSK3B (glycogen synthase kinase 3 beta)
- H1-4 (H1.4 linker histone, cluster member)
- HERC1 (HECT and RLD domain containing E3 ubiquitin protein ligase family member 1)
- HIRA (histone cell cycle regulator)
- HLTF (helicase like transcription factor)
- HMMR (hyaluronan mediated motility receptor)
- HNRNPF (heterogeneous nuclear ribonucleoprotein F)
- HNRNPH1 (heterogeneous nuclear ribonucleoprotein H1)
- HNRNPUL1 (heterogeneous nuclear ribonucleoprotein U like 1)
- HSD17B4 (hydroxysteroid 17-beta dehydrogenase 4)
- HSP90AA1 (heat shock protein 90 alpha family class A member 1)
- HSPA1B (heat shock protein family A (Hsp70) member 1B)
- HSPB1 (heat shock protein family B (small) member 1)
- IQCB1 (IQ motif containing B1)
- IQGAP3 (IQ motif containing GTPase activating protein 3)
- KLHL40 (kelch like family member 40)
- LAGE3 (L antigen family member 3)
- LARS1 (leucyl-tRNA synthetase 1)
- LRRFIP2 (LRR binding FLII interacting protein 2)
- MAGOH (mago homolog, exon junction complex subunit)
- MAP2 (microtubule associated protein 2)
- MATR3 (matrin 3)
- MSH6 (mutS homolog 6)
- MYBBP1A (MYB binding protein 1a)
- MYH2 (myosin heavy chain 2)
- NARF (nuclear prelamin A recognition factor)
- NOL8 (nucleolar protein 8)
- OGT (O-linked N-acetylglucosamine (GlcNAc) transferase)
- OTUD4 (OTU deubiquitinase 4)
- PCM1 (pericentriolar material 1)
- PCMTD2 (protein-L-isoaspartate (D-aspartate) O-methyltransferase domain containing 2)
- PDCD7 (programmed cell death 7)
- PHF5A (PHD finger protein 5A)
- PIMREG (PICALM interacting mitotic regulator)
- PLEC (plectin)
- PPIH (peptidylprolyl isomerase H)
- PRPF3 (pre-mRNA processing factor 3)
- PTBP1 (polypyrimidine tract binding protein 1)
- PTBP2 (polypyrimidine tract binding protein 2)
- PTBP3 (polypyrimidine tract binding protein 3)
- PUF60 (poly(U) binding splicing factor 60)
- PUM1 (pumilio RNA binding family member 1)
- RALY (RALY heterogeneous nuclear ribonucleoprotein)
- RB1CC1 (RB1 inducible coiled-coil 1)
- RBM14 (RNA binding motif protein 14)
- RBM4 (RNA binding motif protein 4)
- RBMS1 (RNA binding motif single stranded interacting protein 1)
- RNPC3 (RNA binding region (RNP1, RRM) containing 3)
- RRP36 (ribosomal RNA processing 36)
- SACK1D (scaffolding CK1 anchoring protein D)
- SACK1H (scaffolding CK1 anchoring protein H)
- SACS (sacsin molecular chaperone)
- SCN3A (sodium voltage-gated channel alpha subunit 3)
- SETX (senataxin)
- SF3A1 (splicing factor 3a subunit 1)
- SF3B1 (splicing factor 3b subunit 1)
- SF3B2 (splicing factor 3b subunit 2)
- SNRNP48 (small nuclear ribonucleoprotein U11/U12 subunit 48)
- SRRM1 (serine and arginine repetitive matrix 1)
- STIP1 (stress induced phosphoprotein 1)
- SUGP2 (SURP and G-patch domain containing 2)
- SUPT16H (SPT16 homolog, facilitates chromatin remodeling subunit)
- TAF15 (TATA-box binding protein associated factor 15)
- TARDBP (TAR DNA binding protein)
- TCF20 (transcription factor 20)
- TENT4A (terminal nucleotidyltransferase 4A)
- TEX15 (testis expressed 15, meiosis and synapsis associated)
- TMEM33 (transmembrane protein 33)
- TMTC2 (transmembrane O-mannosyltransferase targeting cadherins 2)
- TRIM21 (tripartite motif containing 21)
- TRIM33 (tripartite motif containing 33)
- UNC45A (unc-45 myosin chaperone A)
- UPF1 (UPF1 RNA helicase and ATPase)
- VIPAS39 (VPS33B interacting protein, apical-basolateral polarity regulator, spe-39 homolog)
- VPS33B (VPS33B late endosome and lysosome associated)
- XIRP1 (xin actin binding repeat containing 1)
- XPC (XPC complex subunit, DNA damage recognition and repair factor)
- XRCC5 (X-ray repair cross complementing 5)
- XRCC6 (X-ray repair cross complementing 6)
- YWHAH (tyrosine 3-monooxygenase/tryptophan 5-monooxygenase activation protein eta)
- ZMAT5 (zinc finger matrin-type 5)
